Gene set: Polymyalgia Rheumatica
Species: Homo sapiens
Database: Enrichr library PheWeb 2019
Set type: genes mapped to variants associated with a trait
Resource: http://pheweb.sph.umich.edu/

Genes (10):
C9orf78, CMC1, KCNK10, OPA1, STOX2, TAMM41, TOR1A, TOR1B, USP20, ZNF519
